Organism: Homo sapiens
Source: miEAA, GO Annotations indirect mature

microRNAs (72):
- hsa-miR-10a-5p
- hsa-miR-1207-5p
- hsa-miR-1228-3p
- hsa-miR-124-3p
- hsa-miR-128-3p
- hsa-miR-132-3p
- hsa-miR-146b-5p
- hsa-miR-155-5p
- hsa-miR-181a-5p
- hsa-miR-1827
- hsa-miR-1909-3p
- hsa-miR-192-3p
- hsa-miR-2114-5p
- hsa-miR-2115-3p
- hsa-miR-218-5p
- hsa-miR-24-3p
- hsa-miR-2467-3p
- hsa-miR-30a-5p
- hsa-miR-3125
- hsa-miR-3157-5p
- hsa-miR-320a-3p
- hsa-miR-323a-3p
- hsa-miR-335-5p
- hsa-miR-342-3p
- hsa-miR-371a-3p
- hsa-miR-377-3p
- hsa-miR-3916
- hsa-miR-3929
- hsa-miR-4282
- hsa-miR-4284
- hsa-miR-4310
- hsa-miR-4478
- hsa-miR-449c-5p
- hsa-miR-4524b-3p
- hsa-miR-4649-3p
- hsa-miR-4691-3p
- hsa-miR-4711-5p
- hsa-miR-4738-3p
- hsa-miR-4755-3p
- hsa-miR-4763-3p
- hsa-miR-4768-5p
- hsa-miR-4775
- hsa-miR-4789-3p
- hsa-miR-485-5p
- hsa-miR-518f-3p
- hsa-miR-548av-3p
- hsa-miR-5571-5p
- hsa-miR-5588-3p
- hsa-miR-5690
- hsa-miR-590-3p
- hsa-miR-632
- hsa-miR-665
- hsa-miR-6722-3p
- hsa-miR-6746-5p
- hsa-miR-6771-5p
- hsa-miR-6783-5p
- hsa-miR-6808-5p
- hsa-miR-6817-3p
- hsa-miR-6833-3p
- hsa-miR-6847-5p
- hsa-miR-6859-5p
- hsa-miR-6873-3p
- hsa-miR-6884-5p
- hsa-miR-6893-5p
- hsa-miR-7110-3p
- hsa-miR-7157-5p
- hsa-miR-7160-5p
- hsa-miR-7702
- hsa-miR-7977
- hsa-miR-8485
- hsa-miR-922
- hsa-miR-940

microRNA set: calcium-independent phospholipase A2 activity (GO:0047499)
